Experiment (factor, cell type, genome): FLI1 MEGAKARYOCYTE MM9
Species: Mus musculus (genes given as human orthologs)
Database: ChEA3, ENCODE ChIP-seq library
Content: genes bound by the factor in one ENCODE ChIP-seq experiment

Putative targets (1840):
AAAS, AACS, AAK1, ABCC10, ABHD13, ABHD4, ACAP2, ACBD3, ACBD5, ACIN1, ACO1, ACOT8, ACP2, ACTR2, ACTR3, ACTR6, ADAM17, ADPRH, ADPRM, ADPRS, ADRM1, AEN, AFMID, AGGF1, AGO3,
AGPAT1, AHCTF1, AHSA1, AIMP1, AIMP2, AKAP10, AKAP11, ALAD, ALG12, ALG8, ALKBH3, ALYREF, AMD1, AMD1P2, AMN1, ANAPC11, ANAPC13, ANAPC15, ANAPC7, ANKHD1, ANKLE1, ANKRA2, ANKRD11, ANKRD24, ANKRD42,
AP1AR, AP1M1, AP1S2, AP2B1, AP3S1, AP3S2, AP4E1, AP5M1, AP5Z1, APPL2, APTX, ARB2A, ARCN1, ARF1, ARFGAP1, ARFIP1, ARFIP2, ARFRP1, ARHGAP1, ARHGAP11A, ARHGDIA, ARIH2, ARL5B, ARL6IP1, ARMC10,
ARMC7, ARMC9, ARPC2, ARPC3, ARPC4, ARPC5L, ASB1, ASB6, ASF1B, ASPM, ASXL2, ATAD2, ATAD5, ATF4, ATG12, ATG13, ATG16L1, ATG5, ATG7, ATM, ATMIN, ATOX1, ATP13A1, ATP5F1C, ATP5MK,
ATP5PF, ATP6V1A, ATP6V1D, ATP6V1E1, ATP6V1G2, ATP7A, ATP8B2, ATPSCKMT, ATXN2, ATXN2L, ATXN7L3B, AURKAIP1, AURKB, B3GALNT2, B3GAT3, BABAM2, BAG1, BANK1, BARD1, BAZ1B, BBIP1, BBS10, BBS4, BCAP31, BCDIN3D,
BCL10, BCL2L1, BCL2L13, BCL7B, BCLAF1, BCS1L, BDP1, BET1L, BHLHE40, BIN3, BIRC5, BLM, BLOC1S4, BLZF1, BMS1, BOLA1, BOLA2, BRAT1, BRCA1, BRD8, BRD9, BRIP1, BRIX1, BRPF1, BTAF1,
BTF3, BUB1, BYSL, C12orf57, C2CD3, CAAP1, CAB39L, CACYBP, CAGE1, CALM3, CALU, CAMKMT, CAP1, CAPN10, CAPRIN2, CARS1, CASP2, CASP8AP2, CBFA2T2, CBFA2T3, CBLL1, CCDC134, CCDC15, CCDC157, CCDC174,
CCDC25, CCDC47, CCDC59, CCDC61, CCDC71, CCDC77, CCDC86, CCDC9, CCDC97, CCHCR1, CCL25, CCNDBP1, CCNL1, CCNT1, CCP110, CCPG1, CCT2, CCT6B, CCT8, CD180, CD244, CD276, CD2BP2, CDADC1, CDC123,
CDC25A, CDC25C, CDC26, CDC27, CDC34, CDC37L1, CDC45, CDC50A, CDC6, CDC7, CDCA3, CDCA5, CDCA8, CDK1, CDK10, CDK11B, CDK13, CDK7, CDK9, CDNF, CDT1, CEBPZ, CENPF, CENPH, CENPN,
CENPO, CENPQ, CENPS, CENPU, CENPW, CEP152, CEP41, CFAP184, CFAP20, CFAP210, CFAP57, CFDP1, CFL1, CHAF1B, CHCHD2, CHCHD5, CHEK1, CHEK2, CHERP, CHID1, CHKB, CHMP1A, CHMP2A, CHMP5, CHORDC1,
CHPF2, CHTF8, CHUK, CIAO2A, CIAO2B, CINP, CKAP2L, CLASRP, CLCN2, CLCN6, CLPTM1L, CLSPN, CLTA, CLTC, CMC1, CMTM6, CMTR2, CNBD2, CNBP, CNOT10, CNOT9, CNR2, CNST, CNTROB, COA4,
COA5, COA6, COG2, COG8, COLGALT1, COMMD5, COMMD6, COMMD9, COPA, COPB2, COPS3, COPS7A, COPS9, CORO1B, CORO1C, COX10, COX17, COX18, COX5B, COX7A2, COX8A, CPEB4, CPSF3, CPT2, CPTP,
CRADD, CREB3, CREBZF, CRIPT, CRK, CRLF2, CRNKL1, CRTC2, CSGALNACT2, CSNK1G1, CSNK2A1, CSNK2B, CSTF2, CSTF2T, CSTF3, CTCF, CTDNEP1, CTDP1, CTNNA3, CTR9, CWC15, CWC22, CWC25, CYB561A3, CYB5D1,
CYB5R3, DAD1, DAPK3, DAXX, DAZAP2, DBNL, DBR1, DCAF11, DCAF12, DCAF13, DCAF6, DCP1A, DCP2, DCTN3, DCTN5, DCUN1D5, DDIT3, DDOST, DDX10, DDX18, DDX20, DDX21, DDX24, DDX27, DDX39B,
DDX46, DDX47, DDX50, DDX52, DDX55, DDX56, DEF6, DEPDC1, DEPDC1B, DERL1, DFFB, DGUOK, DHPS, DHRS11, DHX34, DHX36, DHX38, DHX8, DHX9, DLGAP5, DLST, DMAP1, DMTF1, DMWD, DNA2,
DNAI7, DNAJA1, DNAJA3, DNAJB1, DNAJB11, DNAJB6, DNAJB9, DNAJC1, DNAJC10, DNAJC14, DNAJC2, DNAJC25, DNAJC9, DNLZ, DNTTIP1, DOHH, DPH2, DPH3, DPH6, DPM1, DPM2, DPM3, DPP8, DPY19L3, DROSHA,
DSCC1, DTL, DTWD1, DTYMK, DUS1L, DUSP6, DYNC2I2, DYNLT2, DZIP3, E2F3, E2F4, EAF1, EAF2, EAPP, EBNA1BP2, ECD, ECM1, ECSIT, EDC3, EDC4, EFL1, EIF1, EIF1AD, EIF2A, EIF2AK1,
EIF2B1, EIF2B2, EIF2B4, EIF2S1, EIF3A, EIF3C, EIF3G, EIF3I, EIF3K, EIF3L, EIF4A3, EIF4E2, EIF4EBP2, EIF5, ELAC2, ELOB, ELP5, EMC3, EMC4, EME1, EME2, EMG1, EMP3, ENDOV, ENTR1,
ENY2, EP400, EPN1, ERCC3, ERCC5, ERGIC2, ERGIC3, ERH, ERI1, ERI2, ESCO2, ESPL1, ETF1, ETFRF1, EXD2, EXOC1, EXOC3, EXOC5, EXOC7, EXOSC10, EXOSC3, EXOSC4, EXOSC6, EXTL3, EYA3,
F2R, F2RL3, FADD, FAF2, FAM110A, FAM120B, FAM13B, FAM174A, FAM234A, FAM32A, FAM76B, FANCD2, FANCF, FANCI, FANCL, FANCM, FARSA, FASTKD4, FASTKD5, FBL, FBXL12, FBXL6, FBXL9P, FBXO22, FBXO38,
FBXO48, FBXO5, FBXW2, FBXW7, FBXW8, FDX2, FEM1A, FEN1, FERMT3, FHOD1, FIGNL1, FKBP1A, FKBP2, FKBPL, FLAD1, FOXM1, FOXN2, FOXRED1, FUBP3, FYCO1, FYRD1, G3BP2, GABARAPL2, GABPA, GABPB2,
GALE, GANC, GAR1, GAS2L1, GATAD1, GBA1, GBA2, GCC1, GCC2, GDAP2, GDI2, GEMIN8, GEN1, GFM2, GGA1, GHDC, GIMAP1, GIMAP5, GIN1, GINS2, GINS3, GINS4, GIT2, GLB1L, GLE1,
GLRX5, GLYCTK, GMCL1, GNAI3, GNL2, GNPAT, GNPTG, GOLGA1, GOLT1B, GORASP1, GOSR2, GP1BA, GP9, GPANK1, GPATCH2, GPATCH2L, GPATCH4, GPN2, GPR107, GPR108, GPR19, GPS2, GPX1, GRAP, GRK4,
GRPEL2, GSPT1, GSTCD, GTF2A1, GTF2F1, GTF2H1, GTF2H3, GTF2IRD2, GTF3C1, GTF3C2, GTPBP4, GTSE1, H2AC11, H2AC12, H2AC7, H2AX, H2AZ1, H2BC12, H2BC7, H3-3B, H3C8, H4C1, H4C14, H4C16, H4C4,
HARS1, HARS2, HASPIN, HAT1, HAUS5, HAUS6, HAVCR2, HCFC1, HCST, HDAC3, HDHD2, HEATR1, HELQ, HEMK2, HERC2, HHEX, HIF1AN, HINFP, HJURP, HM13, HMG20A, HMGB2, HMGXB3, HNRNPA2B1, HPS5,
HSBP1, HSCB, HSPA14, HSPA4, HSPBP1, ICAM2, IDH3B, IER2, IFNAR1, IFRD1, IFT122, IFT20, IFT27, IFT70B, IFT88, IGHMBP2, IL12RB1, IMMT, IMP3, IMP4, IMPA1, IMPDH2, INCENP, ING1, ING4,
ING5, INIP, INO80B, INO80C, INPP5D, INTS1, INTS11, INTS12, INTS3, INTS4, INTS7, IPO4, IPO7, IPO8, IPPK, IQGAP3, ISCA1, ISCU, ISY1, ITFG2, ITGA2B, ITGB1BP1, ITGB3BP, ITPA, ITPKC,
IVNS1ABP, JAGN1, JMJD6, JUNB, KAT5, KAT7, KAT8, KATNA1, KATNB1, KBTBD2, KBTBD4, KCTD5, KDM4D, KDM5A, KHDRBS1, KIF15, KIF18A, KIF18B, KIF20B, KIF22, KIF23, KIF2C, KIF9, KIFC1, KIN,
KLHDC2, KLHDC4, KLHL18, KLHL20, KLHL28, KLHL6, KNSTRN, KNTC1, KPNA2, KRR1, KTI12, KXD1, KYAT1, LAMTOR1, LAMTOR2, LAPTM5, LARP7, LAT, LDHA, LEMD3, LENG8, LETM2, LETMD1, LIG4, LILRB4,
LIN9, LLPH, LMAN2, LMBRD1, LMF2, LNPEP, LONP2, LRR1, LRRC24, LRRC40, LRRC41, LRRC45, LRRC47, LRRC49, LRRC8A, LRTOMT, LRWD1, LSG1, LSM1, LSM2, LSM4, LSM5, LTN1, LTV1, LUC7L,
LYL1, LYRM2, LYRM7, LYSET, LYSMD1, LZIC, LZTFL1, LZTR1, MAD2L1, MAD2L1BP, MAGOH, MAK16, MALAT1, MALSU1, MAN1B1, MANBAL, MAP1S, MAPK14, MAPK8IP3, MARK3, MARS1, MARS2, MASTL, MBD4, MBD5,
MBOAT7, MCAT, MCL1, MCM10, MCM3, MCM3AP, MCM4, MCM5, MCM6, MCPH1, MCRS1, MDC1, MDM4, MDN1, MEAF6, MED15, MED17, MED18, MED20, MED29, MED30, MED4, MED6, MED7, MED8,
MELK, METTL17, METTL23, METTL25, METTL3, METTL4, METTL6, MFF, MFN1, MFSD8, MICOS10, MIEF1, MIER1, MIIP, MIMS1, MINDY3, MINPP1, MIR2861, MIR3960, MIR423, MIS12, MIS18A, MKRN3, MLF2, MLX,
MLYCD, MMAA, MMS22L, MMUT, MNT, MOAP1, MOB4, MOCS3, MOGS, MON1B, MON2, MORC3, MORN1, MOSPD3, MPC2, MPG, MPLKIP, MPZ, MRM2, MRPL13, MRPL16, MRPL18, MRPL20, MRPL21, MRPL24,
MRPL27, MRPL3, MRPL39, MRPL41, MRPL43, MRPL44, MRPL47, MRPL48, MRPL51, MRPL52, MRPL53, MRPL57, MRPL58, MRPS12, MRPS14, MRPS16, MRPS18A, MRPS18B, MRPS18C, MRPS26, MRPS27, MRPS31, MRPS34, MRPS35, MSANTD2,
MSH5, MTA2, MTBP, MTERF1, MTF1, MTFR2, MTG2, MTHFR, MTIF2, MTMR14, MTMR2, MTMR4, MTMR9, MTOR, MTPN, MTX2, MUL1, MUTYH, MYBL2, MYC, MYCT1, MYG1, MYL12A, MYL4, MYL6B,
MYO1C, NAA20, NAA35, NAA50, NACA, NAF1, NAGK, NAPG, NARS1, NAT10, NAXD, NBR1, NCAPG, NCAPG2, NCAPH, NCAPH2, NCKAP1, NCKAP1L, NCSTN, NDC80, NDOR1, NDUFA13, NDUFA9, NDUFAF1, NDUFAF7,
NDUFB3, NDUFB4, NDUFB5, NDUFB9, NDUFS3, NDUFS8, NDUFV1, NECAP2, NEDD1, NEDD9, NEIL3, NELFA, NELFE, NEMP1, NEMP2, NFE2L1, NFKBIL1, NFS1, NFX1, NGRN, NIFK, NIP7, NIPBL, NIT1, NKIRAS1,
NKIRAS2, NME1, NMNAT1, NOC3L, NOL10, NOL12, NOL6, NOL8, NOLC1, NOM1, NOP14, NOP2, NOP53, NOP58, NOSIP, NPAT, NR1H2, NRGN, NSA2, NSL1, NSMCE1, NSRP1, NSUN2, NSUN3, NSUN4,
NSUN5, NT5C3A, NTHL1, NUCB1, NUDCD1, NUDCD3, NUDT1, NUDT21, NUDT5, NUF2, NUFIP1, NUP107, NUP133, NUP155, NUP214, NUP35, NUP37, NUP54, NUP62, NVL, OARD1, ODAD4, OGFOD1, OGG1, ORC1,
ORC2, ORC3, ORC4, ORC5, ORMDL1, OSBPL11, OSGEPL1, OST4, OTUD6B, OTUD7B, OVCA2, OXNAD1, P2RX1, PACS2, PAF1, PAFAH1B2, PAICS, PAIP2, PAK1IP1, PALB2, PARG, PARN, PARPBP, PARS2, PBDC1,
PCED1A, PCGF1, PCNT, PCYT1A, PDCD10, PDCD11, PDCD2, PDCD6, PDCD7, PDE12, PDRG1, PDSS1, PDSS2, PECAM1, PEF1, PELP1, PER2, PET100, PEX11A, PEX12, PEX2, PEX6, PF4, PFDN2, PFDN6,
PGAP3, PGGT1B, PGS1, PHACTR4, PHB2, PHF23, PHF5A, PHKG2, PHOSPHO2, PHTF1, PHTF2, PI4K2A, PICK1, PIGB, PIGC, PIGF, PIGM, PIGT, PIH1D2, PIK3R2, PIK3R4, PLA2G5, PLAA, PLD3, PLEKHG2,
PLK1, PLK4, PLOD3, PLRG1, PMPCA, PMS1, PMS2, PNKP, PNPLA8, POC1A, POC5, POFUT2, POLA1, POLD3, POLE4, POLG, POLG2, POLQ, POLR1C, POLR2H, POLR2J, POLR2K, POLR2M, POLR3B, POLR3H,
POMP, PPAN, PPAT, PPCDC, PPIB, PPID, PPIE, PPIF, PPIH, PPIL1, PPIL2, PPIL3, PPIL4, PPIP5K2, PPM1G, PPME1, PPP1R10, PPP1R11, PPP1R15B, PPP1R16A, PPP1R16B, PPP1R35, PPP2R1A, PPP3R1, PPP4C,
PPP6C, PPWD1, PRDX5, PRELID1, PRIM1, PRIM2, PRKAB1, PRKACB, PRKAG1, PRKAR1A, PRKCSH, PRKD2, PRPF18, PRPF19, PRPF3, PRPF31, PRPF38A, PRPF38B, PRPF4, PRPF6, PRRG2, PSEN2, PSMA5, PSMA6, PSMB1,
PSMB4, PSMB7, PSMC2, PSMC3IP, PSMC4, PSMD12, PSMD13, PSMD2, PSMD6, PSMD7, PSMD8, PSME3IP1, PSME4, PSMF1, PSMG1, PSMG3, PTCD2, PTGR2, PTPN1, PTPN11, PTRH2, PTRHD1, PUF60, PWP2, PYM1,
PYROXD1, QTGAL, RAB11A, RAB21, RAB24, RAB3GAP2, RAB5A, RAB5C, RAB6A, RABEPK, RABGEF1, RAC1, RACGAP1, RACK1, RAD1, RAD50, RAD51, RAD51AP1, RAD54L, RAE1, RAMAC, RANBP1, RAPGEF6, RARS1, RARS2,
RBCK1, RBKS, RBM19, RBM34, RBM6, RBM7, RBMX2, RBPMS2, RBSN, RCHY1, RECQL, RECQL5, RER1, RFC2, RFC3, RFC4, RFESD, RFWD3, RFX3, RGP1, RGS18, RHBDD1, RHNO1, RHOT2, RIBC1,
RIOK1, RIOK2, RIOK3, RIPK1, RLIM, RMDN1, RMND1, RNASEH2B, RNASEK, RNF114, RNF141, RNF167, RNF168, RNF185, RNF20, RNF25, RNF31, RNF4, RNF40, RNF41, RNF44, RNFT2, RNMT, RNPC3, RNPS1,
ROMO1, RPA3, RPE, RPF1, RPF2, RPIA, RPL11, RPL13, RPL15, RPL18, RPL18A, RPL22L1, RPL23, RPL24, RPL26, RPL27, RPL27A, RPL28, RPL3, RPL30, RPL32, RPL34, RPL37, RPL37A, RPL38,
RPL41, RPL6, RPLP1, RPLP2, RPS11, RPS13, RPS14, RPS15, RPS16, RPS17, RPS18, RPS19, RPS19BP1, RPS20, RPS21, RPS25, RPS27, RPS3, RPS3A, RPS6, RPS7, RPSA, RRAGA, RRM2, RRM2B,
RRN3, RRP12, RRP15, RRP36, RRP8, RRP9, RRS1, RSL1D1, RSL24D1, RSPRY1, RSRC2, RTCA, RTEL1, RTF2, RUVBL1, RWDD4, RXRB, SAMD10, SAP30BP, SAR1A, SARS2, SART1, SART3, SASS6, SAXO2,
SCAMP2, SCAND1, SCARNA13, SCFD1, SCNM1, SCO1, SCRIB, SCYL2, SDAD1, SDE2, SDF2, SDHAF3, SDHB, SDHC, SDHD, SEC11A, SEC13, SEC23IP, SEC24C, SEC31A, SEC61A1, SEC61G, SECISBP2, SEH1L, SELENOK,
SELENOS, SENP1, SENP2, SENP7, SEPTIN10, SERBP1, SERINC1, SERINC3, SERP1, SERPINI1, SETDB1, SETDB2, SETX, SF3A1, SF3A3, SF3B1, SF3B2, SF3B5, SFSWAP, SFT2D1, SGO1, SGTA, SH3GL1, SHANK3, SHC1,
SHCBP1, SHMT1, SHOC2, SHPRH, SHQ1, SIN3A, SIRT3, SIRT6, SIRT7, SKA2, SKA3, SKIC2, SLBP, SLC12A6, SLC15A4, SLC25A32, SLC25A38, SLC25A44, SLC25A46, SLC30A9, SLC33A1, SLC35A1, SLC35H1, SLC38A10, SLC39A13,
SLC39A7, SLC39A9, SLC52A2, SLC9A5, SLC9A8, SLF1, SLU7, SLX1B, SLX9, SMAP2, SMARCC1, SMC1A, SMC2, SMC4, SMC6, SMG9, SMIM11, SMIM7, SMIM8, SMNDC1, SMU1, SMUG1, SNAPC4, SND1, SNF8,
SNHG10, SNHG3, SNHG6, SNHG8, SNIP1, SNORA3A, SNORD104, SNORD15A, SNORD35A, SNORD35B, SNORD72, SNRNP200, SNRNP27, SNRNP48, SNRPA, SNRPB, SNRPC, SNRPD1, SNRPD2, SNRPD3, SNRPE, SNRPG, SNU13, SNUPN, SNX1,
SNX11, SNX17, SNX3, SOWAHC, SP2, SP3, SPAG5, SPAG7, SPATA17, SPATA2, SPC25, SPDL1, SPG11, SPHK2, SPNS3, SPPL2A, SPRED2, SPTLC2, SPTY2D1, SRA1, SRFBP1, SRGN, SRP14, SRP19, SRPRA,
SRSF1, SRSF10, SRSF11, SRSF2, SRSF4, SRSF5, SRSF7, SSBP1, SSR2, SSRP1, STARD4, STK11IP, STK16, STK36, STK4, STK40, STN1, STRAP, STX12, SUB1, SUMO1, SURF1, SURF2, SURF6, SWT1,
SYF2, SYMPK, SYNGR4, SYS1, SZT2, TAC4, TADA2B, TADA3, TAF1, TAF10, TAF12, TAF13, TAF1C, TAF5, TAF7, TAF9, TASP1, TATDN1, TATDN3, TAX1BP1, TBC1D15, TBC1D17, TBC1D2, TBC1D22A, TBCCD1,
TBCE, TBCK, TBP, TBPL1, TCEA1, TCERG1, TCF19, TCP1, TDP1, TECPR2, TEFM, TEPSIN, TESK1, TEX10, TEX30, TFAM, TFB1M, TFB2M, TFCP2, TFG, TFIP11, TFPT, TGOLN2, TGS1, THAP1,
THAP2, THAP6, THAP7, THG1L, THOC2, THOC5, THUMPD3, TICRR, TIMM10, TIMM10B, TIMM13, TIMM23, TIMM50, TIMM8B, TIMMDC1, TINF2, TK1, TLN1, TM9SF2, TM9SF4, TMBIM4, TMBIM6, TMCO1, TMED7, TMEM101,
TMEM11, TMEM126A, TMEM128, TMEM138, TMEM143, TMEM161B, TMEM167A, TMEM167B, TMEM179B, TMEM185B, TMEM198B, TMEM203, TMEM208, TMEM222, TMEM230, TMEM234, TMEM258, TMEM33, TMEM38A, TMEM41B, TMEM60, TMEM68, TMEM69, TMEM87A, TMEM9B,
TMF1, TMUB2, TMX1, TNFAIP1, TNKS, TNPO3, TNRC6A, TOE1, TOGARAM1, TOMM20, TOMM22, TOMM5, TOMM70, TONSL, TOP2A, TOP3B, TOPBP1, TOPORS, TOR1A, TOR1B, TPD52L2, TPGS1, TPM4, TPRKB, TPT1,
TPX2, TRA2B, TRAF7, TRAIP, TRAPPC1, TRAPPC10, TRAPPC11, TRAPPC12, TRAPPC3, TRAPPC3L, TRAPPC4, TRAPPC6B, TRAPPC9, TREML2, TRIM11, TRIM27, TRIM35, TRIM41, TRIP13, TRIP4, TRMT10C, TRMT11, TRMT112, TRMT1L, TRMT2A,
TRMT6, TRMT61A, TRNAU1AP, TSC2, TSEN34, TSG101, TSGA10, TSNAX, TSPAN32, TSR1, TSR3, TSSC4, TSSK6, TTC1, TTC17, TTC21A, TTF1, TTF2, TTI2, TTK, TTLL1, TUBGCP2, TUBGCP4, TUFM, TUSC3,
TUT1, TUT7, TVP23B, TWNK, TXN2, TXNDC11, TXNIP, TXNL1, TXNL4B, TYW1, TYW2, U2AF2, U2SURP, UBA2, UBA5, UBA6, UBAC2, UBE2F, UBE2J2, UBE3C, UBE4A, UBL7, UBLCP1, UBN2, UBOX5,
UBR1, UBR4, UBR7, UBXN1, UBXN2B, UBXN6, UCK1, UFD1, UFSP1, UFSP2, UGGT1, UHMK1, UHRF1, UNC13D, UNC50, UPF3A, UQCR11, UQCRH, UQCRQ, URM1, USP19, USP30, USP36, USP38, USP8,
USPL1, UTP11, UTP15, UTP18, UTP23, UTP3, UTP4, UTP6, UVSSA, VAMP3, VARS1, VCF1, VCPIP1, VMA22, VMP1, VPS11, VPS16, VPS25, VPS26A, VPS26C, VPS33B, VPS37B, VPS39, VPS4B, VPS52,
VPS53, VRK1, VRK3, VTA1, VTI1A, WASL, WBP11, WBP1L, WDFY2, WDR24, WDR26, WDR27, WDR3, WDR35, WDR37, WDR4, WDR43, WDR48, WDR5, WDR55, WDR5B, WDR62, WDR73, WDR74, WDR75,
WDR76, WDR89, WDR90, WDR93, WEE1, WIPI2, WRAP53, WRAP73, WRNIP1, XAB2, XPNPEP3, XPO6, XRCC4, XRN2, YARS1, YIF1B, YIPF2, YIPF3, YIPF4, YJU2, YKT6, YPEL3, YRDC, YTHDF3, ZBTB11,
ZBTB17, ZBTB24, ZBTB3, ZBTB43, ZBTB45, ZBTB5, ZBTB6, ZBTB9, ZC3H10, ZC3H13, ZC3H15, ZC3H18, ZCCHC9, ZCWPW1, ZDHHC4, ZDHHC6, ZFAND2A, ZFC3H1, ZFP36, ZFP62, ZFPL1, ZKSCAN1, ZKSCAN3, ZKSCAN5, ZKSCAN8,
ZNF148, ZNF18, ZNFX1, ZNHIT2, ZNRD2, ZPBP, ZRANB3, ZSCAN12, ZSCAN21, ZSCAN29, ZSWIM3, ZSWIM8, ZWILCH, ZYX, ZZEF1
